Organism: Mus musculus
Source: Enrichr library Allen Brain Atlas 10x scRNA 2021
Set type: marker genes of a cell type
Resource: https://portal.brain-map.org/

Up-regulated or higher (16):
1110046J04Rik A830036E02Rik Ankfn1 Cux1 Extl3 Fam241b Gm29674 Gm40841 Kcnh5 Krt12 Lcorl LHFP Lrrc57 Tmem145 Ube2e3 Ypel2

Down-regulated or lower (11):
- Runx1t1 (RUNX1 translocation partner 1)
- Slc24a2 (solute carrier family 24 (sodium/potassium/calcium exchanger), member 2)
- mt-Nd3 (NADH dehydrogenase 3, mitochondrial)
- Cplx1 (complexin 1)
- Sorbs1 (sorbin and SH3 domain containing 1)
- Bcl11a (BCL11 transcription factor A)
- Peg3 (paternally expressed 3)
- Dync1i1 (dynein cytoplasmic 1 intermediate chain 1)
- Dgkg (diacylglycerol kinase, gamma)
- Hcn1 (hyperpolarization activated cyclic nucleotide gated potassium channel 1)
- Efr3a (EFR3 homolog A)

Set: Mouse 193 L4/5 IT CTX
